Organism: Mus musculus
Source: TFLink, small-scale evidence

Targets (1):
- Trp53 (transformation related protein 53): inferred by curator [TRRUST]; PMID 19895734, 29087512

Transcription factor: Ing4 (inhibitor of growth family, member 4)
